retina (part 5 of 5)
Danio rerio, Alliance of Genome Resources curated wild-type expression

Multi-tissue structure that contains the retinal neural layer and the retinal pigmented epithelium, and develops from the optic cup.

Identifier: ZFA:0000152
Synonyms: retinas
Parent terms: is a anatomical entity; is a multi-tissue structure; part of posterior segment eye
Child terms with annotated genes: retinal neural layer (1058); retinal pigmented epithelium (107); ciliary marginal zone (185)
Aspect: zebrafish anatomy
Further genes annotated only to more specific terms: 521

Genes expressed here, continued:
- sh3gl2a (SH3 domain containing GRB2 like 2a, endophilin A1): (Larval:Day 5, RNA in situ)
- shbg: (Pharyngula:Prim-25, RNA in situ); (Hatching:Long-pec, RNA in situ); 2 more
- shcbp1: (Pharyngula:Prim-15, RNA in situ); (Pharyngula:Prim-25, RNA in situ)
- shha: (Hatching:Long-pec, RNA in situ) PMID:12748389; (Adult, RT-PCR) PMID:18502998
- shisa2a: (Pharyngula:Prim-15, RNA in situ); (Pharyngula:Prim-25, RNA in situ)
- shmt1 (serine hydroxymethyltransferase 1 (soluble)): (Pharyngula:High-pec, RNA in situ); (Hatching:Long-pec, RNA in situ); 2 more
- si:ch1073-184j22.2: (Hatching:Long-pec, RNA in situ); (Pharyngula:High-pec, RNA in situ)
- si:ch211-180f4.1: (Pharyngula:Prim-15, RNA in situ); (Pharyngula:High-pec, RNA in situ); 2 more
- si:ch211-204c21.1: (Hatching:Long-pec, RNA in situ); (Pharyngula:High-pec, RNA in situ); 2 more
- si:ch211-246i5.4: (Adult, RT-PCR) PMID:25485542
- si:dkey-204f11.66p: (Hatching:Long-pec, RNA in situ); (Pharyngula:High-pec, RNA in situ)
- si:dkey-220f10.4: (Pharyngula:Prim-25, RNA in situ); (Pharyngula:Prim-15, RNA in situ); 2 more
- si:dkey-276j7.1: (Pharyngula:Prim-25, RNA in situ); (Hatching:Long-pec, RNA in situ); 1 more
- si:dkey-42i9.4: (Hatching:Long-pec, RNA in situ); (Pharyngula:High-pec, RNA in situ)
- si:dkey-56m19.5: (Pharyngula:High-pec, RNA in situ); (Hatching:Long-pec, RNA in situ)
- si:dkey-85k7.7: (Hatching:Long-pec, RNA in situ); (Pharyngula:Prim-15, RNA in situ); 3 more
- si:dkeyp-77h1.4: (Pharyngula:High-pec, RNA in situ); (Hatching:Long-pec, RNA in situ)
- siah1 (siah E3 ubiquitin protein ligase 1): (Pharyngula:High-pec, RNA in situ); (Pharyngula:Prim-15, RNA in situ); 2 more
- sigmar1: (Larval:Day 4, RNA in situ) PMID:30165106
- sipa1l2a: (Pharyngula:High-pec, RNA in situ); (Hatching:Long-pec, RNA in situ)
- sirt1: (Adult, RT-PCR) PMID:30208422
- sirt2: (Adult, RT-PCR) PMID:30208422
- sirt3: (Adult, RT-PCR) PMID:30208422
- sirt4: (Adult, RT-PCR) PMID:30208422
- sirt5 (sirtuin 5): (Adult, RT-PCR) PMID:30208422
- sirt6: (Adult, RT-PCR) PMID:30208422
- sirt7: (Adult, RT-PCR) PMID:30208422
- six3a: (Hatching:Long-pec, RNA in situ) PMID:21756345; (Pharyngula:Prim-25, RNA in situ) PMID:21756345
- six3b: (Hatching:Long-pec, RNA in situ); (Pharyngula:High-pec, RNA in situ); 2 more
- six6a: (Adult, RT-PCR) PMID:30765521
- six6b: (Adult, RT-PCR) PMID:30765521
- six7: (Hatching:Long-pec, RNA in situ) PMID:27058886; (Pharyngula:Prim-25, RNA in situ) PMID:26180064; 1 more
- ska1: (Pharyngula:Prim-25, RNA in situ); (Pharyngula:Prim-15, RNA in situ)
- skp2: (Hatching:Long-pec, RT-PCR) PMID:22981606; (Hatching:Long-pec, RNA in situ); 1 more
- slbp (stem-loop histone mRNA binding protein): (Pharyngula:High-pec, RNA in situ); (Pharyngula:Prim-25, RNA in situ); 3 more
- slc12a7b: (Pharyngula:Prim-25, RNA in situ); (Pharyngula:Prim-15, RNA in situ); 2 more
- slc16a2: (Larval:Day 4, RT-PCR) PMID:39596289; (Larval:Day 5, RT-PCR) PMID:39596289; 2 more
- slc18a3a: (Larval:Day 5, RNA in situ) PMID:24327734
- slc1a2b: (Larval:Day 5, immunohistochemistry) PMID:28612046; (Larval:Day 4, RNA in situ) PMID:22094018
- slc1a4: (Pharyngula:Prim-25, RNA in situ); (Pharyngula:Prim-15, RNA in situ)
- slc23a4: (Pharyngula:High-pec, RNA in situ); (Hatching:Long-pec, RNA in situ)
- slc24a4a: (Pharyngula:Prim-15, RNA in situ); (Pharyngula:Prim-25, RNA in situ)
- slc25a3a: (Pharyngula:Prim-15, RNA in situ); (Larval:Day 5, RNA in situ); 3 more
- slc25a51a (solute carrier family 25 member 51a): (Hatching:Long-pec, RNA in situ); (Pharyngula:High-pec, RNA in situ)
- slc25a55a: (Pharyngula:Prim-15, RNA in situ); (Pharyngula:Prim-25, RNA in situ); 2 more
- slc29a1a: (Pharyngula:High-pec, RNA in situ); (Hatching:Long-pec, RNA in situ)
- slc2a12: (Pharyngula:Prim-15, RNA in situ); (Pharyngula:Prim-25, RNA in situ)
- slc2a1a: (Larval:Day 4, RNA in situ) PMID:29913146
- slc2a1b: (Larval:Day 5, RT-PCR) PMID:39765914
- slc2a8: (Pharyngula:High-pec, RNA in situ); (Hatching:Long-pec, RNA in situ)
- slc38a9: (Hatching:Long-pec, RNA in situ) PMID:35457018; (Larval:Protruding-mouth, RNA in situ) PMID:35457018; 1 more
- slc39a7: (Hatching:Pec-fin, RNA in situ) PMID:22912764; (Hatching:Long-pec, RNA in situ) PMID:22912764; 1 more
- slc3a2b: (Hatching:Long-pec, RNA in situ); (Pharyngula:High-pec, RNA in situ)
- slc44a2: (Pharyngula:High-pec, RNA in situ); (Hatching:Long-pec, RNA in situ)
- slc45a2: (Pharyngula:Prim-15, RNA in situ); (Hatching:Long-pec, RNA in situ); 2 more
- slc4a10b: (Larval:Day 5, RNA in situ)
- slc4a2b: (Pharyngula:Prim-15, RNA in situ); (Pharyngula:Prim-25, RNA in situ)
- slc4a4a: (Pharyngula:Prim-25, RNA in situ) PMID:19625604; (Larval:Protruding-mouth, RNA in situ) PMID:19625604; 1 more
- slc4a5b: (Pharyngula:High-pec, RNA in situ); (Hatching:Long-pec, RNA in situ); 1 more
- slc52a3-2b: (Pharyngula:Prim-15, RNA in situ); (Pharyngula:Prim-25, RNA in situ)
- slc6a1b: (Larval:Day 5, RNA in situ)
- slc6a3 (solute carrier family 6 member 3): (Larval:Day 4, RNA in situ) PMID:18053265
- slc6a6b: (Pharyngula:High-pec, RNA in situ) PMID:18407297; (Pharyngula:Prim-15, RNA in situ) PMID:18407297; 1 more
- slc7a14a: (Adult, RT-PCR) PMID:31921845
- slco1d1: (Hatching:Long-pec, RNA in situ); (Pharyngula:Prim-25, RNA in situ); 2 more
- slirp: (Pharyngula:Prim-15, RNA in situ); (Pharyngula:Prim-25, RNA in situ); 2 more
- slit2: (Pharyngula:Prim-25, RNA in situ) PMID:33994352
- slitrk4: (Larval:Protruding-mouth, RNA in situ) PMID:24123428
- slmapb: (Larval:Day 5, RNA in situ); (Pharyngula:Prim-15, RNA in situ); 1 more
- slx4ip: (Pharyngula:Prim-15, RNA in situ); (Pharyngula:Prim-25, RNA in situ)
- smad1: (Pharyngula:High-pec, RNA in situ); (Pharyngula:Prim-25, RNA in situ); 3 more
- smad3b (SMAD family member 3b): (Pharyngula:Prim-25, RNA in situ) PMID:12112463
- smad6b: (Pharyngula:Prim-15, RNA in situ); (Pharyngula:Prim-25, RNA in situ)
- smad7: (Pharyngula:High-pec, RNA in situ); (Pharyngula:Prim-25, RNA in situ) PMID:12112463; 1 more
- smad9: (Pharyngula:High-pec, RNA in situ); (Hatching:Long-pec, RNA in situ); 2 more
- smarca4a: (Hatching:Long-pec, RNA in situ) PMID:12748389
- smarcad1a: (Larval:Protruding-mouth, RNA in situ) PMID:34296799; (Hatching:Long-pec, RNA in situ) PMID:34296799
- smarcad1b: (Larval:Protruding-mouth, RNA in situ) PMID:34296799; (Hatching:Long-pec, RNA in situ) PMID:34296799
- smc2: (Hatching:Long-pec, RNA in situ); (Pharyngula:High-pec, RNA in situ); 2 more
- smc4: (Pharyngula:High-pec, RNA in situ); (Pharyngula:Prim-25, RNA in situ); 2 more
- smo: (Adult, RT-PCR) PMID:38310983
- smoc1: (Hatching:Long-pec, RNA in situ) PMID:21194680
- smoc2: (Pharyngula:Prim-15, RNA in situ) PMID:25044883; (Pharyngula:High-pec, RNA in situ); 4 more
- smox: (Hatching:Long-pec, RNA in situ); (Pharyngula:High-pec, RNA in situ)
- snap25a: (Pharyngula:Prim-15, RNA in situ); (Hatching:Long-pec, RNA in situ); 3 more
- snap25b: (Hatching:Long-pec, RNA in situ); (Pharyngula:High-pec, RNA in situ); 1 more
- sncb: (Pharyngula:High-pec, RNA in situ); (Pharyngula:High-pec, RNA in situ) PMID:18521955; 4 more
- sncgb: (Larval:Protruding-mouth, RNA in situ) PMID:18521955; (Larval:Day 5, RNA in situ)
- snu13b: (Pharyngula:Prim-15, RNA in situ); (Pharyngula:Prim-25, RNA in situ)
- snx15: (Pharyngula:Prim-25, RNA in situ); (Pharyngula:Prim-15, RNA in situ); 2 more
- soat1: (Hatching:Long-pec, RNA in situ) PMID:27936201; (Larval:Protruding-mouth, RNA in situ) PMID:27936201
- soat2: (Hatching:Long-pec, RNA in situ) PMID:27936201; (Larval:Protruding-mouth, RNA in situ) PMID:27936201
- socs1a: (Hatching:Long-pec, RNA in situ) PMID:21421851
- socs9: (Larval:Protruding-mouth, RNA in situ) PMID:39334830
- sod1: (Pharyngula:Prim-25, RNA in situ) PMID:28681995; (Adult, RT-PCR) PMID:34445569; 1 more
- sod2: (Pharyngula:Prim-15, RNA in situ); (Pharyngula:Prim-25, RNA in situ); 2 more
- sod3a: (Larval:Day 5, RT-PCR) PMID:39765914
- sod3b: (Pharyngula:Prim-25, RNA in situ) PMID:28681995
- soul4: (Pharyngula:Prim-25, RNA in situ) PMID:21440679; (Hatching:Pec-fin, RNA in situ) PMID:21440679
- sox11a: (Pharyngula:Prim-15, RNA in situ); (Hatching:Long-pec, RNA in situ) PMID:10741422; 3 more
- sox11b: (Hatching:Long-pec, RNA in situ) PMID:25010521
- sox2 (SRY-box transcription factor 2): (Hatching:Long-pec, RNA in situ); (Larval:Protruding-mouth, RNA in situ); 2 more
- sox2ot: (Hatching:Long-pec, RNA in situ) PMID:19767420
- sox3: (Pharyngula:High-pec, RNA in situ); (Hatching:Long-pec, RNA in situ); 1 more
- sox4a: (Pharyngula:Prim-25, RNA in situ) PMID:25557621; (Pharyngula:High-pec, RNA in situ); 2 more
- sox4b: (Pharyngula:Prim-25, RNA in situ) PMID:25557621; (Hatching:Long-pec, RNA in situ); 1 more
- sox9b: (Hatching:Long-pec, RNA in situ) PMID:36383615; (Hatching:Long-pec, RNA in situ) PMID:19210963; 5 more
- sp1: (Adult, RT-PCR) PMID:36826429; (Adult, western) PMID:36826429
- sp8b: (Pharyngula:High-pec, RNA in situ); (Pharyngula:Prim-25, RNA in situ); 2 more
- spag1a: (Pharyngula:Prim-25, RNA in situ); (Pharyngula:Prim-15, RNA in situ)
- spock3: (Hatching:Long-pec, RNA in situ); (Pharyngula:High-pec, RNA in situ)
- spout1: (Hatching:Long-pec, RNA in situ); (Pharyngula:Prim-15, RNA in situ); 2 more
- spry4: (Pharyngula:Prim-25, RNA in situ); (Pharyngula:Prim-15, RNA in situ)
- sqstm1: (Adult, RT-PCR) PMID:34445569
- src: (Pharyngula:High-pec, RNA in situ); (Hatching:Long-pec, RNA in situ)
- srpk3: (Larval:Protruding-mouth, RNA in situ) PMID:39073169
- srrm4: (Pharyngula:Prim-15, RNA in situ); (Pharyngula:High-pec, RNA in situ); 3 more
- srsf5a: (Larval:Protruding-mouth, RNA in situ) PMID:28934490
- ssb (small RNA binding exonuclease protection factor La): (Hatching:Long-pec, RNA in situ); (Pharyngula:Prim-15, RNA in situ); 2 more
- st8sia1: (Pharyngula:Prim-25, RNA in situ) PMID:18642128
- st8sia3: (Hatching:Long-pec, RNA in situ) PMID:18642128; (Larval:Protruding-mouth, RNA in situ) PMID:18265011; 1 more
- st8sia5: (Larval:Day 5, RNA in situ) PMID:18642128; (Hatching:Long-pec, RNA in situ) PMID:18642128
- stap2a: (Pharyngula:High-pec, RNA in situ); (Hatching:Long-pec, RNA in situ); 2 more
- stat1a: (Adult, RT-PCR) PMID:37293546
- stat3: (Adult, RT-PCR) PMID:35672150
- stc2a (stanniocalcin 2a): (Pharyngula:Prim-25, RNA in situ); (Pharyngula:Prim-15, RNA in situ); 2 more
- stil: (Hatching:Long-pec, RNA in situ) PMID:24153002; (Adult, RT-PCR) PMID:23166330
- stm: (Pharyngula:Prim-25, RNA in situ); (Hatching:Long-pec, RNA in situ); 2 more
- stmn1a: (Hatching:Long-pec, RNA in situ); (Pharyngula:Prim-25, RNA in situ); 2 more
- stmn1b: (Pharyngula:Prim-25, RNA in situ); (Hatching:Long-pec, RNA in situ); 3 more
- stmn2a: (Larval:Day 5, RNA in situ) PMID:19272335; (Larval:Day 4, RNA in situ) PMID:20621975; 5 more
- stmn2b: (Pharyngula:High-pec, RNA in situ); (Pharyngula:Prim-25, RNA in situ); 9 more
- stmn4: (Larval:Day 5, RNA in situ)
- stra6: (Pharyngula:Prim-15, RNA in situ); (Hatching:Long-pec, RNA in situ); 2 more
- strbp: (Pharyngula:High-pec, RNA in situ) PMID:16603149; (Pharyngula:Prim-25, RNA in situ) PMID:16603149
- stx3b: (Pharyngula:High-pec, RNA in situ); (Hatching:Long-pec, RNA in situ)
- stxbp1b: (Larval:Protruding-mouth, RNA in situ) PMID:26963117; (Hatching:Long-pec, RNA in situ) PMID:26963117
- sulf2a: (Hatching:Long-pec, RNA in situ); (Pharyngula:High-pec, RNA in situ)
- surf6: (Pharyngula:Prim-25, RNA in situ); (Pharyngula:Prim-15, RNA in situ)
- svila: (Pharyngula:High-pec, RNA in situ); (Hatching:Long-pec, RNA in situ); 2 more
- syngr1a: (Pharyngula:Prim-15, RNA in situ); (Pharyngula:High-pec, RNA in situ); 2 more
- synj1: (Larval:Day 5, RNA in situ) PMID:19424431; (Larval:Day 5, RT-PCR) PMID:29593513
- syt11a: (Hatching:Long-pec, RNA in situ); (Larval:Day 5, RNA in situ); 1 more
- syt1a: (Adult, RT-PCR) PMID:34468021
- syt2a: (Adult, RT-PCR) PMID:34468021
- syt2b: (Adult, RT-PCR) PMID:34468021
- syt4: (Hatching:Long-pec, RNA in situ); (Pharyngula:High-pec, RNA in situ)
- syt5a: (Pharyngula:High-pec, RNA in situ); (Hatching:Long-pec, RNA in situ); 2 more
- syt5b (synaptotagmin Vb): (Larval:Day 5, RNA in situ); (Pharyngula:High-pec, RNA in situ); 2 more
- syt7a: (Adult, RT-PCR) PMID:34468021
- syt7b: (Adult, RT-PCR) PMID:34468021
- syt9a: (Pharyngula:Prim-25, RNA in situ); (Pharyngula:Prim-15, RNA in situ)
- tac3a: (Adult, RT-PCR) PMID:22689988
- tac3b (tachykinin precursor 3b): (Adult, RT-PCR) PMID:22689988
- tacc2: (Hatching:Long-pec, RNA in situ); (Pharyngula:High-pec, RNA in situ)
- tacc3: (Pharyngula:Prim-15, RNA in situ); (Pharyngula:High-pec, RNA in situ); 2 more
- tacr3a: (Adult, RT-PCR) PMID:22689988
- tacr3l: (Adult, RT-PCR) PMID:22689988
- tagln3b (transgelin 3b): (Hatching:Long-pec, RNA in situ); (Pharyngula:High-pec, RNA in situ)
- tanc2a: (Pharyngula:Prim-25, RNA in situ); (Pharyngula:Prim-15, RNA in situ)
- tars1: (Larval:Protruding-mouth, RNA in situ) PMID:30902983; (Pharyngula:High-pec, RNA in situ); 5 more
- tatdn1: (Hatching:Long-pec, RNA in situ) PMID:23187801
- tbl3 (transducin beta like 3): (Hatching:Long-pec, RNA in situ) PMID:22659140; (Pharyngula:High-pec, RNA in situ) PMID:22659140
- tbr1b: (Larval:Day 4, RNA in situ) PMID:11118891
- tbx20 (T-box transcription factor 20): (Pharyngula:High-pec, RNA in situ); (Pharyngula:Prim-15, RNA in situ); 2 more
- tbx2a: (Pharyngula:Prim-15, RNA in situ); (Pharyngula:High-pec, RNA in situ); 3 more
- tbx2b: (Hatching:Long-pec, RNA in situ) PMID:15755805; (Hatching:Long-pec, RNA in situ); 7 more
- tbx3a: (Pharyngula:Prim-15, RNA in situ) PMID:30733552; (Hatching:Long-pec, RNA in situ) PMID:30733552
- tbx4 (T-box transcription factor 4): (Hatching:Long-pec, RNA in situ) PMID:23737474
- tbx5a: (Pharyngula:High-pec, RNA in situ); (Pharyngula:Prim-5, RNA in situ) PMID:15755805; 12 more
- tcf4: (Hatching:Long-pec, RNA in situ) PMID:17478476
- tcf7l1a: (Pharyngula:Prim-25, RNA in situ); (Pharyngula:Prim-15, RNA in situ)
- tcf7l1b: (Hatching:Long-pec, RT-PCR) PMID:22981606
- tdg.1: (Adult, RT-PCR) PMID:22262907
- tdrd7b: (Hatching:Long-pec, RNA in situ); (Pharyngula:High-pec, RNA in situ)
- tead1a: (Pharyngula:Prim-25, RNA in situ); (Pharyngula:Prim-15, RNA in situ)
- tead3a: (Pharyngula:Prim-5, RNA in situ) PMID:17916448; (Pharyngula:High-pec, RNA in situ) PMID:17916448; 5 more
- tecpr2 (tectonin beta-propeller repeat containing 2): (Larval:Protruding-mouth, RNA in situ) PMID:41298403; (Larval:Day 5, RNA in situ) PMID:41298403
- tecrb: (Pharyngula:High-pec, RNA in situ); (Hatching:Long-pec, RNA in situ)
- tenm3: (Hatching:Long-pec, RNA in situ) PMID:30914911; (Hatching:Long-pec, RNA in situ); 5 more
- tenm4: (Hatching:Long-pec, RNA in situ) PMID:30914911; (Larval:Protruding-mouth, RNA in situ) PMID:30914911; 2 more
- tert: (Adult, RT-PCR) PMID:18157659; (Adult, western) PMID:18157659
- tet1 (tet methylcytosine dioxygenase 1): (Adult, RT-PCR) PMID:22262907
- tet2: (Adult, RT-PCR) PMID:22262907
- tfap2a: (Pharyngula:Prim-25, RNA in situ) PMID:20943708; (Hatching:Long-pec, RNA in situ); 4 more
- tfap2b: (Pharyngula:High-pec, RNA in situ); (Hatching:Long-pec, RNA in situ) PMID:15944192; 1 more
- tfap2c: (Hatching:Long-pec, RNA in situ) PMID:17724731
- tfap2d: (Hatching:Long-pec, RNA in situ) PMID:22241841
- tfap2e: (Hatching:Long-pec, RNA in situ) PMID:20862309
- tfdp1b: (Pharyngula:Prim-25, RNA in situ); (Hatching:Long-pec, RNA in situ); 2 more
- tfe3a (transcription factor binding to IGHM enhancer 3a): (Larval:Protruding-mouth, RNA in situ) PMID:40577485
- tgfa: (Adult, RT-PCR) PMID:22340497
- tgfb1a: (Larval:Days 21-29, RT-PCR) PMID:36120571
- tgfb3: (Larval:Days 7-13, RNA in situ) PMID:32396062
- th: (Hatching:Long-pec, immunohistochemistry) PMID:10191060; (Larval:Protruding-mouth, immunohistochemistry) PMID:10191060; 3 more
- thbs1b: (Pharyngula:Prim-25, RNA in situ); (Pharyngula:Prim-15, RNA in situ)
- thraa: (Larval:Day 4, RT-PCR) PMID:39596289; (Larval:Day 5, RT-PCR) PMID:39596289; 1 more
- thrab: (Larval:Day 5, RT-PCR) PMID:39596289; (Larval:Day 4, RT-PCR) PMID:39596289; 1 more
- thrb: (Larval:Day 5, RT-PCR) PMID:39596289; (Pharyngula:Prim-15, RNA in situ) PMID:24877564; 9 more
- thsd7aa: (Hatching:Long-pec, RNA in situ) PMID:21520329
- thumpd3: (Pharyngula:High-pec, RNA in situ); (Hatching:Long-pec, RNA in situ)
- tia1: (Hatching:Long-pec, RNA in situ) PMID:30165106
- timcc: (Hatching:Long-pec, RNA in situ); (Pharyngula:High-pec, RNA in situ)
- timm10: (Pharyngula:High-pec, RNA in situ); (Hatching:Long-pec, RNA in situ)
- timm13: (Pharyngula:Prim-25, RNA in situ); (Pharyngula:Prim-15, RNA in situ)
- timm50: (Pharyngula:Prim-25, RNA in situ); (Hatching:Long-pec, RNA in situ); 2 more
- tipin: (Hatching:Long-pec, RNA in situ); (Pharyngula:High-pec, RNA in situ)
- tjap1: (Larval:Day 5, RNA in situ)
- tjp1a: (Hatching:Pec-fin, immunohistochemistry) PMID:18190700; (Pharyngula:Prim-15, immunohistochemistry) PMID:18190700; 2 more
- tjp2b (tight junction protein 2b (zona occludens 2)): (Pharyngula:Prim-15, RNA in situ); (Pharyngula:High-pec, RNA in situ); 2 more
- tk1: (Pharyngula:Prim-15, RNA in situ); (Hatching:Long-pec, RNA in situ); 2 more
- tktb (transketolase b): (Pharyngula:High-pec, RNA in situ); (Hatching:Long-pec, RNA in situ)
- tln1: (Pharyngula:Prim-15, RNA in situ) PMID:27634568
- tma7: (Hatching:Long-pec, RNA in situ); (Pharyngula:High-pec, RNA in situ)
- tmed9: (Pharyngula:Prim-25, RNA in situ); (Pharyngula:Prim-15, RNA in situ)
- tmem178bb: (Pharyngula:Prim-15, RNA in situ); (Pharyngula:High-pec, RNA in situ); 3 more
- tmem237b: (Hatching:Long-pec, RNA in situ); (Pharyngula:High-pec, RNA in situ)
- tmem268: (Hatching:Long-pec, RNA in situ); (Pharyngula:High-pec, RNA in situ); 2 more
- tmem59l: (Pharyngula:High-pec, RNA in situ); (Hatching:Long-pec, RNA in situ)
- tmem86a: (Hatching:Long-pec, RNA in situ); (Pharyngula:High-pec, RNA in situ)
- tmx3a: (Pharyngula:Prim-15, RNA in situ); (Pharyngula:Prim-25, RNA in situ)
- tnfa: (Adult, RT-PCR) PMID:32034934; (Adult, RT-PCR) PMID:35672150; 1 more
- tnfaip8l2b: (Pharyngula:High-pec, RNA in situ); (Pharyngula:Prim-15, RNA in situ); 2 more
- tnfb: (Larval:Days 21-29, RT-PCR) PMID:36120571
- tnika: (Pharyngula:High-pec, RNA in situ); (Hatching:Long-pec, RNA in situ)
- tnikb: (Pharyngula:High-pec, RNA in situ); (Hatching:Long-pec, RNA in situ)
- tnksb: (Larval:Protruding-mouth, RNA in situ) PMID:26169937; (Hatching:Long-pec, RNA in situ) PMID:26169937
- tomm20a: (Pharyngula:Prim-15, RNA in situ); (Pharyngula:High-pec, RNA in situ); 2 more
- tomm34: (Pharyngula:High-pec, RNA in situ); (Pharyngula:Prim-15, RNA in situ); 2 more
- tomm70: (Pharyngula:Prim-15, RNA in situ); (Pharyngula:Prim-25, RNA in situ); 2 more
- top2a: (Larval:Protruding-mouth, RNA in situ) PMID:19380487
- top2b: (Larval:Protruding-mouth, RNA in situ) PMID:22111588
- tp53: (Hatching:Long-pec, RT-PCR) PMID:23669349; (Pharyngula:Prim-25, RNA in situ) PMID:26225764; 1 more
- tp53inp1: (Hatching:Long-pec, RNA in situ); (Pharyngula:High-pec, RNA in situ)
- tph1a: (Larval:Protruding-mouth, RNA in situ) PMID:17024299
- traf4a: (Hatching:Long-pec, RNA in situ); (Pharyngula:Prim-15, RNA in situ) PMID:15749085; 2 more
- triap1: (Pharyngula:Prim-15, RNA in situ); (Pharyngula:Prim-25, RNA in situ)
- trim36: (Pharyngula:Prim-25, RNA in situ); (Pharyngula:Prim-15, RNA in situ)
- trim8a: (Larval:Protruding-mouth, RNA in situ) PMID:23118857
- trim8b: (Larval:Protruding-mouth, RNA in situ) PMID:23118857
- trip11 (thyroid hormone receptor interactor 11): (Pharyngula:High-pec, RNA in situ); (Pharyngula:Prim-25, RNA in situ); 2 more
- trmt1: (Pharyngula:Prim-25, RNA in situ); (Pharyngula:Prim-15, RNA in situ)
- trmt2a: (Pharyngula:Prim-15, RNA in situ); (Pharyngula:Prim-25, RNA in situ)
- trmt61a: (Hatching:Long-pec, RNA in situ); (Pharyngula:High-pec, RNA in situ)
- trnt1: (Adult, RT-PCR) PMID:26494905; (Larval:Protruding-mouth, RNA in situ) PMID:26494905
- trpc1: (Hatching:Long-pec, RNA in situ) PMID:24038627
- trpc3: (Hatching:Long-pec, RNA in situ) PMID:24038627
- trpm1b: (Hatching:Long-pec, RNA in situ) PMID:23908157
- trpm2 (transient receptor potential cation channel, subfamily M, member 2): (Larval:Protruding-mouth, RNA in situ) PMID:23908157
- tsc22d1: (Hatching:Long-pec, RNA in situ); (Pharyngula:High-pec, RNA in situ)
- tspan36: (Pharyngula:High-pec, RNA in situ); (Pharyngula:Prim-15, RNA in situ); 2 more
- ttc27: (Hatching:Long-pec, RNA in situ); (Pharyngula:Prim-15, RNA in situ); 2 more
- ttyh2l: (Hatching:Long-pec, RNA in situ); (Pharyngula:Prim-15, RNA in situ); 2 more
- tuba1b: (Larval:Protruding-mouth, RNA in situ) PMID:37239365; (Larval:Protruding-mouth, RNA in situ); 3 more
- tubb4ba: (Larval:Day 5, RNA in situ)
- tube1: (Hatching:Long-pec, RNA in situ); (Pharyngula:Prim-15, RNA in situ); 2 more
- tufm: (Pharyngula:Prim-25, RNA in situ); (Pharyngula:High-pec, RNA in situ); 2 more
- tulp1a: (Larval:Protruding-mouth, RNA in situ) PMID:36396940; (Hatching:Long-pec, RNA in situ) PMID:36396940
- tulp1b: (Larval:Protruding-mouth, RNA in situ) PMID:36396940; (Hatching:Long-pec, RNA in situ) PMID:36396940
- txnb: (Larval:Day 5, RT-PCR) PMID:39765914
- txndc12: (Larval:Protruding-mouth, RNA in situ) PMID:30359749; (Hatching:Long-pec, RNA in situ) PMID:30359749
- txnrd3: (Pharyngula:High-pec, RNA in situ); (Pharyngula:Prim-15, RNA in situ); 2 more
- tyms: (Pharyngula:Prim-15, RNA in situ); (Hatching:Long-pec, RNA in situ); 2 more
- tyr: (Hatching:Long-pec, RNA in situ) PMID:23165295
- tyrp1b: (Pharyngula:Prim-25, RNA in situ); (Hatching:Long-pec, RNA in situ); 2 more
- tyw5: (Pharyngula:High-pec, RNA in situ); (Pharyngula:Prim-25, RNA in situ); 2 more
- uacab: (Pharyngula:Prim-25, RNA in situ); (Hatching:Long-pec, RNA in situ); 2 more
- ube2m: (Larval:Protruding-mouth, RNA in situ); (Hatching:Long-pec, RNA in situ)
- uchl1: (Hatching:Long-pec, RNA in situ); (Pharyngula:High-pec, RNA in situ)
- ugt1b1: (Pharyngula:High-pec, RNA in situ); (Hatching:Long-pec, RNA in situ)
- uhrf1: (Larval:Day 5, RNA in situ) PMID:17242348; (Larval:Day 5, RNA in situ) PMID:33465110; 4 more
- umps (uridine monophosphate synthetase): (Pharyngula:High-pec, RNA in situ); (Pharyngula:Prim-15, RNA in situ); 2 more
- unc119b (unc-119 lipid binding chaperone B): (Larval:Protruding-mouth, RNA in situ) PMID:27079236
- unc119c: (Larval:Protruding-mouth, RNA in situ) PMID:27079236
- unc13c: (Pharyngula:High-pec, RNA in situ); (Hatching:Long-pec, RNA in situ)
- unc45a (unc-45 myosin chaperone A): (Pharyngula:High-pec, RNA in situ) PMID:18462713
- unc45b: (Hatching:Long-pec, immunohistochemistry) PMID:24613615
- unc5b: (Pharyngula:High-pec, RNA in situ); (Pharyngula:Prim-25, RNA in situ); 2 more
- ush2a: (Larval:Day 5, immunohistochemistry) PMID:31998945; (Larval:Day 5, RNA in situ) PMID:31998945
- utp20: (Pharyngula:High-pec, RNA in situ); (Hatching:Long-pec, RNA in situ)
- utp23: (Pharyngula:Prim-25, RNA in situ); (Pharyngula:Prim-15, RNA in situ)
- utp4: (Hatching:Long-pec, RNA in situ); (Pharyngula:High-pec, RNA in situ)
- uxs1: (Larval:Day 5, RNA in situ) PMID:20226781; (Larval:Protruding-mouth, RNA in situ) PMID:20226781
- vamp1a: (Larval:Day 5, RNA in situ)
- vamp1b: (Hatching:Long-pec, RNA in situ); (Pharyngula:High-pec, RNA in situ)
- vamp2: (Hatching:Long-pec, RNA in situ); (Larval:Day 5, RNA in situ); 1 more
- vangl2: (Larval:Day 5, RNA in situ) PMID:27571019
- vars1: (Larval:Day 4, RNA in situ) PMID:30755616; (Hatching:Long-pec, RNA in situ) PMID:30755616; 1 more
- vax1: (Hatching:Long-pec, RNA in situ) PMID:30733552; (Pharyngula:Prim-25, RNA in situ); 5 more
- vax2: (Pharyngula:Prim-25, RNA in situ) PMID:29625437; (Pharyngula:Prim-15, RNA in situ) PMID:15755805; 3 more
- vcp (valosin containing protein): (Hatching:Long-pec, RNA in situ) PMID:30165106; (Larval:Day 4, RNA in situ) PMID:30165106
- vdac3: (Pharyngula:High-pec, RNA in situ); (Hatching:Long-pec, RNA in situ)
- vegfaa: (Hatching:Long-pec, RNA in situ) PMID:28813666; (Larval:Day 5, RT-PCR) PMID:35060996
- vezf1a: (Pharyngula:Prim-15, RNA in situ); (Hatching:Long-pec, RNA in situ); 2 more
- vmp1: (Pharyngula:High-pec, RNA in situ); (Pharyngula:Prim-15, RNA in situ); 2 more
- vps11: (Larval:Day 5, RNA in situ) PMID:21330665
- vsx1 (visual system homeobox 1 homolog, chx10-like): (Larval:Day 5, RNA in situ); (Pharyngula:Prim-15, RNA in situ); 6 more
- vsx2 (visual system homeobox 2): (Pharyngula:Prim-25, RNA in situ) PMID:9368856; (Pharyngula:High-pec, RNA in situ); 13 more
- wars1: (Larval:Day 4, RNA in situ) PMID:34872004; (Hatching:Long-pec, RNA in situ) PMID:34872004; 1 more
- waslb: (Larval:Day 5, RNA in situ)
- wdr12: (Pharyngula:High-pec, RNA in situ); (Hatching:Long-pec, RNA in situ)
- wdr3: (Pharyngula:Prim-25, RNA in situ); (Pharyngula:High-pec, RNA in situ); 2 more
- wdr75 (WD repeat domain 75): (Pharyngula:High-pec, RNA in situ); (Hatching:Long-pec, RNA in situ)
- wdr81: (Larval:Protruding-mouth, RNA in situ) PMID:27390838; (Hatching:Long-pec, RNA in situ) PMID:27390838
- wfs1a: (Larval:Days 7-13, RNA in situ) PMID:35325133
- wfs1b: (Hatching:Long-pec, RNA in situ) PMID:35325133; (Larval:Days 7-13, RNA in situ) PMID:35325133
- wnt1: (Pharyngula:Prim-25, RNA in situ) PMID:28926578
- wnt11f2 (wnt 11, family member 2): (Hatching:Long-pec, RNA in situ); (Pharyngula:High-pec, RNA in situ)
- wnt2: (Hatching:Long-pec, RNA in situ); (Pharyngula:Prim-15, RNA in situ); 3 more
- wnt9b: (Pharyngula:Prim-25, RNA in situ) PMID:28926578
- wu:fb18c05 (wu:fb18c05): (Larval:Day 5, RNA in situ)
- wu:fb71f10: (Larval:Protruding-mouth, RNA in situ); (Larval:Day 5, RNA in situ)
- wu:fc24e06: (Larval:Day 5, RNA in situ); (Larval:Protruding-mouth, RNA in situ)
- wu:fc51d09 (wu:fc51d09): (Larval:Protruding-mouth, RNA in situ)
- wu:fc57f07: (Larval:Day 5, RNA in situ)
- wu:fj84e08: (Hatching:Long-pec, RNA in situ); (Pharyngula:High-pec, RNA in situ)
- wu:fq27a10: (Larval:Protruding-mouth, RNA in situ)
- wu:fq33d10: (Pharyngula:Prim-25, RNA in situ)
- wu:fq41c07: (Larval:Day 5, RNA in situ); (Larval:Protruding-mouth, RNA in situ)
- xbp1: (Adult, RT-PCR) PMID:34445569
- xpo4: (Pharyngula:High-pec, RNA in situ); (Hatching:Long-pec, RNA in situ)
- xrcc6: (Hatching:Long-pec, RNA in situ) PMID:17630212; (Hatching:Long-pec, RNA in situ); 2 more
- yap1: (Adult, RT-PCR) PMID:35672150
- yars1: (Larval:Day 4, RNA in situ) PMID:34872004; (Pharyngula:Prim-15, RNA in situ); 3 more
- ywhag1: (Pharyngula:High-pec, RNA in situ); (Hatching:Long-pec, RNA in situ)
- ywhaqb: (Hatching:Long-pec, RNA in situ) PMID:17127101
- ywhaz: (Hatching:Long-pec, RNA in situ); (Pharyngula:High-pec, RNA in situ)
- zbtb10 (zinc finger and BTB domain containing 10): (Pharyngula:Prim-15, RNA in situ); (Pharyngula:Prim-25, RNA in situ); 2 more
- zc3h12b: (Pharyngula:Prim-25, RNA in situ); (Hatching:Long-pec, RNA in situ); 3 more
- zc4h2: (Hatching:Long-pec, RNA in situ); (Pharyngula:High-pec, RNA in situ)
- zdhhc8b: (Hatching:Long-pec, RNA in situ); (Pharyngula:High-pec, RNA in situ)
- zfhx3b: (Larval:Day 5, RNA in situ)
- zfp36l1a: (Hatching:Long-pec, RNA in situ); (Pharyngula:High-pec, RNA in situ); 2 more
- zgc:101858: (Hatching:Long-pec, RNA in situ); (Pharyngula:Prim-25, RNA in situ); 2 more
- zgc:109982: (Pharyngula:High-pec, RNA in situ); (Hatching:Long-pec, RNA in situ); 2 more
- zgc:110239: (Pharyngula:Prim-15, RNA in situ); (Pharyngula:Prim-25, RNA in situ); 2 more
- zgc:112052: (Pharyngula:Prim-25, RNA in situ); (Hatching:Long-pec, RNA in situ); 2 more
- zgc:172136: (Pharyngula:High-pec, RNA in situ); (Hatching:Long-pec, RNA in situ); 2 more
- zgc:65894: (Hatching:Long-pec, RNA in situ); (Pharyngula:High-pec, RNA in situ)
- zgc:77058: (Pharyngula:High-pec, RNA in situ); (Hatching:Long-pec, RNA in situ)
- zgc:77752: (Hatching:Long-pec, RNA in situ); (Pharyngula:High-pec, RNA in situ)
- zgc:77784: (Larval:Day 5, RNA in situ)
- zgc:91999: (Pharyngula:High-pec, RNA in situ); (Hatching:Long-pec, RNA in situ)
- zic2a: (Pharyngula:High-pec, RNA in situ); (Hatching:Long-pec, RNA in situ); 2 more
- zic3: (Pharyngula:Prim-25, RNA in situ); (Pharyngula:Prim-15, RNA in situ); 2 more
- zic5 (Zic family zinc finger 5): (Hatching:Long-pec, RNA in situ); (Pharyngula:Prim-15, RNA in situ); 3 more
- zmynd11: (Pharyngula:Prim-15, RNA in situ) PMID:16456708
- znf367: (Larval:Protruding-mouth, RNA in situ) PMID:25059688
- znf385b: (Pharyngula:Prim-15, RNA in situ); (Larval:Day 5, RNA in situ); 3 more
- znf488: (Hatching:Long-pec, RNA in situ); (Pharyngula:High-pec, RNA in situ)
- znf503: (Pharyngula:Prim-15, RNA in situ) PMID:31189662; (Pharyngula:Prim-15, RNA in situ) PMID:21555593; 1 more
- znf703: (Pharyngula:Prim-15, RNA in situ); (Hatching:Long-pec, RNA in situ); 2 more
- znrf1: (Pharyngula:High-pec, RNA in situ); (Pharyngula:Prim-25, RNA in situ); 2 more
- zp2.6: (Hatching:Long-pec, RNA in situ); (Pharyngula:Prim-25, RNA in situ); 2 more
- zswim5: (Pharyngula:Prim-15, RNA in situ); (Pharyngula:Prim-25, RNA in situ); 2 more
- zswim6 (zinc finger, SWIM-type containing 6): (Hatching:Long-pec, RNA in situ) PMID:25105228
